# regulation of neuron projection development

Organism: Gallus gallus
Source: Gene Ontology annotations
Aspect: biological process
Evidence codes: IBA biological aspect of ancestor; IEA electronic annotation; ISS sequence or structural similarity

Any process that modulates the rate, frequency or extent of neuron projection development. Neuron projection development is the process whose specific outcome is the progression of a neuron projection over time, from its formation to the mature structure. A neuron projection is any process extending from a neural cell, such as axons or dendrites (collectively called neurites).

Genes annotated directly (3):
- CAMK2G (calcium/calmodulin dependent protein kinase II gamma): involved in, IBA; IEA
- FRMD7 (FERM domain containing 7): involved in, IBA; IEA
- NCS1 (neuronal calcium sensor 1): involved in, ISS

Genes annotated directly: involved in, IBA (4):
ACAP3, NDEL1, TBR1, ZNF365

Genes annotated directly: involved in, IEA (10):
- CTNNA2 (catenin alpha 2)
- SFRP2 (secreted frizzled related protein 2)
- PLXNB2 (plexin B2)
- DISC1 (disrupted in schizophrenia 1)
- FBXO7 (F-box protein 7)
- SNAP25 (synaptosome associated protein 25)
- ZNF804A (zinc finger protein 804A)
- PSEN1 (presenilin 1)
- SFRP1 (secreted frizzled related protein 1)
- CCDC88A (coiled-coil domain containing 88A)

Further genes annotated to more specific terms (138):
A0A8V0XIK0 ABL2 ADGRB3 AGRN ALK ALKAL2 ANKRD27 APBB1 ARF6 ARHGAP33 ARHGAP44 ATOH7 BAG5 BCL11A BMP5 BMP7 BMPR2 CAMK1 CAMSAP2 CAPRIN2 CBFA2T2 CDC50A CDH2 CHN1 CHODL
CIB1 CNTF COBL CSMD3 CUX2 DAB2IP DBN1 DIP2B DRAXIN DSCAM EFHC2 EFNA5 EP300 EPHA3 EPHA4 EPHA7 EPHB3 FBXW8 FES FIGNL2 FST GAK GFI1 GOLGA4 GORASP1
HECW1 HECW2 IGF2BP1 INPP5F ISLR ISLR2 ITGA6 ITM2C JUP KANK1 KIAA0319 KIF13B KIF21A KNDC1 LRP4 LRRC4C LRRC7 LRRK2 LZTS1 LZTS3 MAP2 MAP3K13 MAP6 MYCBP2 MYLIP
NCKIPSD NEDD4 NEDD4L NELL2 NEU4 NGEF NTN1 NTRK1 NTRK2 OBSL1 PACSIN1 PAFAH1B1 PAK1 PAK2 PAK3 PLPPR5 PLXNB3 PLXND1 POU4F2 PPFIA2 PRKCI PRKD1 PTK2B PTK7 PTPRS
RAB17 RAB21 RAB7L1 RAP2A RAPGEF1 RAPGEF2 RELN RET ROBO1 SARM1 SCARF1 SDC2 SEMA3G SEMA4D SEMA7A SETX SEZ6 SIPA1L1 SLIT2 SLITRK1 SPOCK1 SRCIN1 SS18L1 STK24 STMN2
THY1 TIAM2 TNIK TNN TOX TRPV2 TSKU TWF2 TXLNB ULK1 ULK2 VIM ZFYVE27

Identifier: GO:0010975
Parent terms: is a regulation of plasma membrane bounded cell projection organization
Regulates: regulates neuron projection development
Child terms with annotated genes: positive regulation of neuron projection development (46); negative regulation of neuron projection development (33); regulation of axonogenesis (45); regulation of dendrite development (37); regulation of dendritic spine morphogenesis (14); regulation of neuron projection regeneration (8); regulation of axon guidance (6)
